Transcription factor: ZNF189 (zinc finger protein 189)
Species: Homo sapiens
Database: ChEA3 tissue library, circulatory
Content: genes co-expressed with the factor in samples of this tissue

Co-expressed genes (300):
WDR89, ZNF140, ARFGEF1, ZNF84, PCM1, ZNF510, RANBP2, CRYBG3, PPP4R3B, RIF1, ARL5A, UBE3A, UBR2, CDK13, ZBED6, ZNF776, MIB1, USP37, PIK3CA, KIDINS220, PRR14L, LTN1, ZNF638, RNF169, PHF20L1,
ZC3H11A, DST, FRYL, PIKFYVE, PTPN4, SETX, PANK3, DENND4C, UBR5, TASOR, ERCC6L2, PRKAR1A, FBXL3, ATAD2B, TAOK1, TRAPPC8, TOGARAM1, VPS54, PRKD3, ZMYM2, ZBTB11, KDM5A, UBR1, PHF3, HECTD1,
MED13, DMXL1, DOP1A, ZNF12, CREB1, RHOT1, USP33, DYRK1A, FEM1B, MLH3, ANKRD26, RLF, DIS3, ZNF782, ZDBF2, ZNF24, TTC21B, AGTPBP1, ZC3H14, CACUL1, ARHGEF12, MACF1, ZNF644, BIRC6, CCNT1,
RLIM, ZZZ3, SOS2, KIF27, TBCEL, BAZ2B, CPLANE1, APPL1, OPA1, TPR, SP3, NCKAP1, PDZD9, PPP4R2, RABEP1, CLOCK, SLF2, B3GALNT2, PPP6R3, ZNF160, CHD9, USP9X, STAG1, RC3H2, UBR3,
BDP1, USP24, NIN, HAPSTR1, TOP2B, PLCL2, FNTA, HMBOX1, ZNF678, SNX13, ZNF451, BLTP1, VPS13D, ARID2, VCPIP1, CEP350, USP34, WASHC4, TRIP11, RICTOR, RAPGEF6, FAM135A, APPBP2, CBR4, USP47,
SMAD5, PPP1R12A, REV1, ZFYVE16, VPS13C, RP11-311B14.1, SLC60A2, PPIP5K2, KIF5B, USP28, ZNF619, RAB3GAP2, NDUFS1, ZNF75D, SLK, APC, PTAR1, PJA2, EFCAB13, PDE8A, CAMSAP2, MFN1, PCCA, KTN1, FER,
ZNF292, BTAF1, VPS8, ZNF586, RAPGEF2, STRN, MAPK6P3, SHPRH, WDFY3, RBM27, ZNF148, ZBTB1, CHM, ITSN2, RANBP17, RBAK, DNAJC10, TAF1, AHCTF1, RP11-274B21.1, ROCK2, ATE1, AFDN, KLF12, XRN1,
ANGEL2, UTRN, ERBIN, ESCO1, NUFIP2, TAS2R31, PDS5A, TRIP12, RUFY3, ERVFRD-1, ZNF615, WDR5B, SPTBN1, EDRF1, TRIM33, THUMPD1, SENP6, NBEAL1, ZNF322, ZFP28, DICER1, TRAPPC11, CEP192, RAP2A, MAPK8,
SMC6, SF3B1, PEX1, GPATCH2L, ATR, CCDC160, OXR1, SRPK2, USP46, EGLN1, AKT3, ZNF283, ICE1, PPP4R3A, CASD1, MAN1A2, LRIG2, TVP23CP1, CHD1, EBLN2, ZNF470, BNIP2, RP11-277I20.2, DENND4A, SBF2,
ABCA5, JAK2, UEVLD, GOLGB1, SEPSECS, SMC5, MARK3, GOLGA4, OTUD4P1, CNTLN, MPDZ, DMTF1, ZNF587B, ZNF460, ELF2, RP11-701H24.9, ALMS1, HIPK3, ZNF33B, CTDSPL2, CCDC90B, KIF1B, DNAJC13, RMP64, BRWD1,
KALRN, RASA1, RP11-203I2.2, CRLF3, ZEB1, HERC1, HMGB3P9, NPHP3, ZNF106, BTBD1, VPS13A, PPP2R3A, PHIP, DNAJB14, PCNX1, RP11-160A9.3, ZNF254, RABGAP1, DPRXP1, ZNF124, AC008072.1, MIA3, SBNO1, FNDC3B, MYCBP2,
PLEKHA8, PHF14, HELZ, CCDC83, ZNF445, CEP295, TAF1D, RP11-578F21.1, RP11-214J9.1, RB1CC1, CLASP2, SOCS6, CEP70, ZNF252P, KMT2C, ZNF417, ZNF654, PIBF1, TBL1XR1, ZRANB1, COG5, ZNF441, LCORL, SPG11, DDX3X
